GO term: bisphosphoglycerate 3-phosphatase activity
Species: Sus scrofa
Database: Gene Ontology annotations
Description: Catalysis of the reaction: (2R)-2,3-bisphosphoglycerate + H2O = (2R)-2-phosphoglycerate + phosphate.
Identifier: GO:0034417
Parent terms: is a phosphatase activity
Aspect: molecular function
Evidence codes: IEA electronic annotation

Genes annotated directly (1):
- MINPP1 (multiple inositol-polyphosphate phosphatase 1): enables, IEA
